# Fli1 (Fli1 proto-oncogene, ETS transcription factor)

Organism: Mus musculus
Source: TFLink, small-scale evidence

Targets (16):
- Kcnh2 (potassium voltage-gated channel, subfamily H (eag-related), member 2): inferred by curator [TRRUST]; PMID 29087512, 21536859
- Upp1 (uridine phosphorylase 1): chromatin immunoprecipitation assay, inferred by curator [GTRD, TRRUST]; PMID 16537893, 29087512, 27924024
- Ezh2 (enhancer of zeste 2 polycomb repressive complex 2 subunit): chromatin immunoprecipitation assay, inferred by curator [GTRD, TRRUST]; PMID 19289832, 29087512, 27924024
- Rb1 (RB transcriptional corepressor 1): chromatin immunoprecipitation assay, inferred by curator [GTRD, TRRUST]; PMID 29087512, 27924024, 10330185
- Tert (telomerase reverse transcriptase): chromatin immunoprecipitation assay, inferred by curator [GTRD, TRRUST]; PMID 14678994, 29087512, 27924024
- Smad6 (SMAD family member 6): chromatin immunoprecipitation assay, inferred by curator [GTRD, TRRUST]; PMID 29087512, 21576367, 27924024
- Ccl2 (C-C motif chemokine ligand 2): chromatin immunoprecipitation assay, inferred by curator [GTRD, TRRUST]; PMID 25108845, 29087512, 27924024
- Cebpa (CCAAT/enhancer binding protein alpha): chromatin immunoprecipitation assay, inferred by curator [GTRD, TRED]; PMID 27924024, 17202159
- Ccn1 (cellular communication network factor 1): chromatin immunoprecipitation assay, inferred by curator [GTRD, TRRUST]; PMID 25421497, 29087512, 27924024
- Inpp5d (inositol polyphosphate-5-phosphatase D): chromatin immunoprecipitation assay, inferred by curator [GTRD, TRRUST]; PMID 27924024, 29087512, 20445019
- Lyl1 (lymphoblastomic leukemia 1): chromatin immunoprecipitation assay, inferred by curator [GTRD, TRRUST]; PMID 29087512, 27924024, 17053063
- Itga2b (integrin alpha 2b): chromatin immunoprecipitation assay, inferred by curator [GTRD, TRRUST]; PMID 27924024, 29087512, 12356738, 10210321
- Mmp13 (matrix metallopeptidase 13): inferred by curator [TRRUST]; PMID 29087512, 9178763
- Erg (ETS transcription factor): chromatin immunoprecipitation assay, inferred by curator [GTRD, TRRUST]; PMID 27924024, 29087512, 21536859
- Fli1 (Fli1 proto-oncogene, ETS transcription factor): chromatin immunoprecipitation assay, inferred by curator [GTRD, TRRUST]; PMID 19829305, 29087512, 27924024
- Flii (flightless I actin binding protein): chromatin immunoprecipitation assay, inferred by curator [GTRD, TRRUST]; PMID 19829305, 29087512, 27924024
